Organism: Rattus norvegicus
Source: Rat Genome Database disease ontology annotations
Evidence codes: ISO sequence orthology

Genes annotated directly (1):
- Ppp2r2b (protein phosphatase 2, regulatory subunit B, beta): ISO from CTD; ISO from OMIM; ISO from ClinVar PMID:25741868

Disease: spinocerebellar ataxia 12
An autosomal dominant cerebellar ataxia that is characterized by minor ataxia and intention tremor, has material basis in CAG expansion of the PPP2R2B gene.
Identifier: DOID:0050962
Synonyms: PPP2R2B-related condition; PPP2R2B-related disorder; SCA12; spinocerebellar ataxia type 12
Parent terms: is a autosomal dominant cerebellar ataxia
